abnormal heart tube morphology
Mus musculus (genes given as human orthologs), Harmonizome dataset MPO Gene-Phenotype Associations

any structural anomaly of the primitive epithelial cardiac tube before the division into the chambers of the mature heart (Mammalian Phenotype Ontology, MP_0000270)

Link: http://www.informatics.jax.org/searches/Phat.cgi?id=MP:0000270
Set type: phenotype
Association: gene-phenotype associations from phenotyping studies of knockout mice
Measurement: association by various assays depending on phenotype

Genes (60):
- HHEX (hematopoietically expressed homeobox)
- BMP10 (bone morphogenetic protein 10)
- CTBP2 (C-terminal binding protein 2)
- KCNH2 (potassium voltage-gated channel subfamily H member 2)
- HSPG2 (heparan sulfate proteoglycan 2)
- ALDH1A2 (aldehyde dehydrogenase 1 family member A2)
- TBXT (T-box transcription factor T)
- AXIN2 (axin 2)
- PDPK1 (3-phosphoinositide dependent protein kinase 1)
- CSNK2A1 (casein kinase 2 alpha 1)
- WDR35 (WD repeat domain 35)
- CCM2 (CCM2 scaffold protein)
- TBX5 (T-box transcription factor 5)
- SMAD2 (SMAD family member 2)
- OVOL2 (ovo like zinc finger 2)
- PTEN (phosphatase and tensin homolog)
- HGS (hepatocyte growth factor-regulated tyrosine kinase substrate)
- NR2F2 (nuclear receptor subfamily 2 group F member 2)
- MYL7 (myosin light chain 7)
- PKD1 (polycystin 1, transient receptor potential channel interacting)
- PRKCI (protein kinase C iota)
- FOXP4 (forkhead box P4)
- CXADR (CXADR cell adhesion molecule)
- RXRA (retinoid X receptor alpha)
- VCAN (versican)
- TLL1 (tolloid like 1)
- FLRT3 (fibronectin leucine rich transmembrane protein 3)
- SMAD5 (SMAD family member 5)
- HIF1A (hypoxia inducible factor 1 subunit alpha)
- SLC8A1 (solute carrier family 8 member A1)
- RDH10 (retinol dehydrogenase 10)
- MIXL1 (Mix paired-like homeobox)
- SOX4 (SRY-box transcription factor 4)
- NCKAP1 (NCK associated protein 1)
- MESP1 (mesoderm posterior bHLH transcription factor 1)
- TBX2 (T-box transcription factor 2)
- POGLUT1 (protein O-glucosyltransferase 1)
- FGF8 (fibroblast growth factor 8)
- GRK2 (G protein-coupled receptor kinase 2)
- CDH2 (cadherin 2)
- FGFR2 (fibroblast growth factor receptor 2)
- FGFR1 (fibroblast growth factor receptor 1)
- APC (APC regulator of Wnt signaling pathway)
- SSR1 (signal sequence receptor subunit 1)
- PHC1 (polyhomeotic homolog 1)
- TBX20 (T-box transcription factor 20)
- ALG13 (ALG13 UDP-N-acetylglucosaminyltransferase subunit)
- NKX2-5 (NK2 homeobox 5)
- NODAL (nodal growth differentiation factor)
- GATA4 (GATA binding protein 4)
- HIRA (histone cell cycle regulator)
- TMOD1 (tropomodulin 1)
- PTPRB (protein tyrosine phosphatase receptor type B)
- CRB2 (crumbs cell polarity complex component 2)
- PRKAR1A (protein kinase cAMP-dependent type I regulatory subunit alpha)
- CHMP5 (charged multivesicular body protein 5)
- TBX1 (T-box transcription factor 1)
- FURIN (furin, paired basic amino acid cleaving enzyme)
- AXIN1 (axin 1)
- FOXP1 (forkhead box P1)
